# CCK basket cell, Brain

Organism: Mus musculus
Source: CellMarker 2.0
Tissue: Brain
Condition: normal

Marker genes (27):
- Kcnf1 (potassium voltage-gated channel, subfamily F, member 1): single-cell sequencing (PMID 28942923)
- Egln3 (egl-9 family hypoxia-inducible factor 3): single-cell sequencing (PMID 28942923)
- Sp8 (trans-acting transcription factor 8): single-cell sequencing (PMID 28942923)
- Slc25a29 (solute carrier family 25 (mitochondrial carrier, palmitoylcarnitine transporter), member 29): single-cell sequencing (PMID 28942923)
- Unk (unkempt family zinc finger): single-cell sequencing (PMID 28942923)
- Jam2 (junction adhesion molecule 2): single-cell sequencing (PMID 28942923)
- Ldb2 (LIM domain binding 2): single-cell sequencing (PMID 28942923)
- Il4ra (interleukin 4 receptor, alpha): single-cell sequencing (PMID 28942923)
- Pde7b (phosphodiesterase 7B): single-cell sequencing (PMID 28942923)
- Ccnd3 (cyclin D3): single-cell sequencing (PMID 28942923)
- Ago2 (argonaute RISC catalytic subunit 2): reported as Eif2c2; single-cell sequencing (PMID 28942923)
- Cadps2 (Ca2+-dependent activator protein for secretion 2): single-cell sequencing (PMID 28942923)
- Sntb1 (syntrophin, basic 1): single-cell sequencing (PMID 28942923)
- Scyl2 (SCY1-like 2 (S. cerevisiae)): single-cell sequencing (PMID 28942923)
- Fam163a (family with sequence similarity 163, member A): single-cell sequencing (PMID 28942923)
- Col15a1 (collagen, type XV, alpha 1): single-cell sequencing (PMID 28942923)
- Cryab (crystallin, alpha B): single-cell sequencing (PMID 28942923)
- Cxcl14 (C-X-C motif chemokine ligand 14): single-cell sequencing (PMID 28942923)
- Larp1b (La ribonucleoprotein 1B): single-cell sequencing (PMID 28942923)
- Usp53 (ubiquitin specific peptidase 53): single-cell sequencing (PMID 28942923)
- Cnr1 (cannabinoid receptor 1): single-cell sequencing (PMID 28942923)
- Mxd1 (MAX dimerization protein 1): single-cell sequencing (PMID 28942923)
- Tac2 (tachykinin 2): single-cell sequencing (PMID 28942923)
- Ramp1 (receptor (calcitonin) activity modifying protein 1): single-cell sequencing (PMID 28942923)
- Pnoc (prepronociceptin): single-cell sequencing (PMID 28942923)
- Sh3bp4 (SH3-domain binding protein 4): single-cell sequencing (PMID 28942923)
- Eps8 (EGFR pathway substrate 8): single-cell sequencing (PMID 28942923)

Cell Ontology: CL:0000118
Papers: Transcriptional Architecture of Synaptic Communication Delineates GABAergic Neuron Identity. Cell 2017 (PMID 28942923)
